Organism: Caenorhabditis elegans
Source: WormEnrichr library WikiPathways 2018
Set type: genes taking part in a curated pathway

Genes (20):
acdh-12, acs-13, acs-17, acs-19, acs-4, atgl-1, B0395.3, cka-1, cpt-1, cpt-2, dif-1, ech-1.2, ech-6, F54C8.1, gpdh-3, hadb-1, hosl-1, lipl-1, R11F4.1, tpi-1

Set: Fatty Acid Beta Oxidation 1 WP126
